Organism: Homo sapiens
Source: Harmonizome dataset DisGeNET Gene-Phenotype Associations
Set type: phenotype
Association: gene-phenotype associations curated from genetic association studies
Measurement: genetic association by data aggregation from genome-wide association and other genetic association studies

Genes (91):
- ABCA5 (ATP binding cassette subfamily A member 5)
- ABCC9 (ATP binding cassette subfamily C member 9)
- ADAMTS2 (ADAM metallopeptidase with thrombospondin type 1 motif 2)
- ADAMTS3 (ADAM metallopeptidase with thrombospondin type 1 motif 3)
- AGA (aspartylglucosaminidase)
- AIMP2 (aminoacyl tRNA synthetase complex interacting multifunctional protein 2)
- ANTXR2 (ANTXR cell adhesion molecule 2)
- ATP6V1B2 (ATPase H+ transporting V1 subunit B2)
- BAZ1B (bromodomain adjacent to zinc finger domain 1B)
- BCOR (BCL6 corepressor)
- C1R (complement C1r)
- C1S (complement C1s)
- CCBE1 (collagen and calcium binding EGF domains 1)
- CD96 (CD96 molecule)
- CLIP2 (CAP-Gly domain containing linker protein 2)
- CNTNAP1 (contactin associated protein 1)
- COL3A1 (collagen type III alpha 1 chain)
- DHCR7 (7-dehydrocholesterol reductase)
- DVL1 (dishevelled segment polarity protein 1)
- DVL3 (dishevelled segment polarity protein 3)
- ELN (elastin)
- EMC1 (ER membrane protein complex subunit 1)
- FAM20A (FAM20A golgi associated secretory pathway pseudokinase)
- FAM20C (FAM20C golgi associated secretory pathway kinase)
- FAT4 (FAT atypical cadherin 4)
- FGF3 (fibroblast growth factor 3)
- FGFR2 (fibroblast growth factor receptor 2)
- FIP1L1 (factor interacting with PAPOLA and CPSF1)
- FZD2 (frizzled class receptor 2)
- GLB1 (galactosidase beta 1)
- GNAQ (G protein subunit alpha q)
- GTF2I (general transcription factor IIi)
- GTF2IRD1 (GTF2I repeat domain containing 1)
- GUSB (glucuronidase beta)
- IDUA (alpha-L-iduronidase)
- INSR (insulin receptor)
- IRF2BP2 (interferon regulatory factor 2 binding protein 2)
- KCNH1 (potassium voltage-gated channel subfamily H member 1)
- KCNJ6 (potassium inwardly rectifying channel subfamily J member 6)
- KCNK4 (potassium two pore domain channel subfamily K member 4)
- KIF1A (kinesin family member 1A)
- LBR (lamin B receptor)
- LIMK1 (LIM domain kinase 1)
- MAN2B1 (mannosidase alpha class 2B member 1)
- MGAT2 (alpha-1,6-mannosyl-glycoprotein 2-beta-N-acetylglucosaminyltransferase)
- MMP14 (matrix metallopeptidase 14)
- MMP2 (matrix metallopeptidase 2)
- MT-CO1 (mitochondrially encoded cytochrome c oxidase I)
- MT-CO2 (mitochondrially encoded cytochrome c oxidase II)
- MT-CO3 (mitochondrially encoded cytochrome c oxidase III)
- MT-ND1 (mitochondrially encoded NADH dehydrogenase 1)
- MT-ND4 (mitochondrially encoded NADH dehydrogenase 4)
- MT-ND5 (mitochondrially encoded NADH dehydrogenase 5)
- MT-ND6 (mitochondrially encoded NADH dehydrogenase 6)
- NABP1 (nucleic acid binding protein 1)
- NFIX (nuclear factor I X)
- NPM1 (nucleophosmin 1)
- NUMA1 (nuclear mitotic apparatus protein 1)
- NXN (nucleoredoxin)
- OSTM1 (osteoclastogenesis associated transmembrane protein 1)
- PIGA (phosphatidylinositol glycan anchor biosynthesis class A)
- PIGN (phosphatidylinositol glycan anchor biosynthesis class N)
- PIGS (phosphatidylinositol glycan anchor biosynthesis class S)
- PLAGL1 (PLAG1 like zinc finger 1)
- PLG (plasminogen)
- PML (PML nuclear body scaffold)
- PRKAR1A (protein kinase cAMP-dependent type I regulatory subunit alpha)
- RARA (retinoic acid receptor alpha)
- REST (RE1 silencing transcription factor)
- RET (ret proto-oncogene)
- RFC2 (replication factor C subunit 2)
- RIN2 (Ras and Rab interactor 2)
- ROR2 (ROR family WNT receptor 2)
- SC5D (sterol-C5-desaturase)
- SCN8A (sodium voltage-gated channel alpha subunit 8)
- SH3PXD2B (SH3 and PX domains 2B)
- SLC17A5 (solute carrier family 17 member 5)
- SLC29A3 (solute carrier family 29 member 3)
- SOS1 (SOS Ras/Rac guanine nucleotide exchange factor 1)
- STAT3 (signal transducer and activator of transcription 3)
- STAT5B (signal transducer and activator of transcription 5B)
- TBC1D24 (TBC1 domain family member 24)
- TBCK (TBC1 domain containing kinase)
- TBL1XR1 (TBL1X/Y related 1)
- TBL2 (transducin beta like 2)
- TMCO1 (transmembrane and coiled-coil domains 1)
- USP9X (ubiquitin specific peptidase 9 X-linked)
- VPS13B (vacuolar protein sorting 13 homolog B)
- WNT5A (Wnt family member 5A)
- ZBTB16 (zinc finger and BTB domain containing 16)
- ZNHIT3 (zinc finger HIT-type containing 3)

Gene list: Gingival Overgrowth
Link: https://www.disgenet.org/browser/0/1/0/C0376480
